Organism: Homo sapiens
Source: Harmonizome
Disease- or phenotype-causing gene mutations for heritable human diseases or phenotypes curated from biomedical publications

PCNA (?ataxia-telangiectasia-like disorder)
VIL1 (cholestasis, progressive canalicular)
IBD11 ({inflammatory bowel disease 11})
SERPINF1 (osteogenesis imperfecta, type vi)
NFIA (chromosome 1p32-p31 deletion syndrome)
DEL16P12.1P11.2 (chromosome 16p12.2-p11.2 deletion syndrome)
EJM4 (myoclonic epilepsy, juvenile, 4)
FSHR (ovarian hyperstimulation syndrome; OMIM mapping confirmed by DO. [SN]. (Human Disease Ontology, DOID_5425))
RPSA (asplenia, isolated congenital)
ZBTB18 (chromosome 1q43-q44 deletion syndrome)
DEL13Q14 (chromosome 13q14 deletion syndrome)
PSNP2 (supranuclear palsy, progressive, 2)
GM2A (gm2-gangliosidosis, ab variant)
RDH12 (leber congenital amaurosis 13)
DES (myopathy, myofibrillar, 1)
DUP17P13.3 (chromosome 17p13.3 duplication syndrome)
DEL15Q26QTER (chromosome 15q26-qter deletion syndrome)
TGFBI (corneal dystrophy, lattice type i)
PTEN ({meningioma}; A central nervous system cancer that are manifested in the central nervous system and arise from the arachnoid cap cells of the arachnoid villi in the meninges. (Human Disease Ontology, DOID_3565))
ACAD8 (isobutyryl-coa dehydrogenase deficiency)
BBS5 (bardet-biedl syndrome 5)
SLC7A7 (lysinuric protein intolerance; Lysinuric protein intolerance (LPI) is a very rare inherited multisystem condition caused by distrubance in amino acid metabolism. (Orphanet Rare Disease Ontology, Orphanet_470))
TMEM43 (emery-dreifuss muscular dystrophy 7, ad)
AKR1C4 ({46xy sex reversal 8, modifier of})
PPIB (osteogenesis imperfecta, type ix)
ST3GAL5 (amish infantile epilepsy syndrome)
APC (desmoid disease, hereditary)
WNK4 (pseudohypoaldosteronism, type iib)
DEL2Q31 (chromosome 2q31.2 deletion syndrome)
IBD24 ({inflammatory bowel disease 24})

Collection: OMIM Gene-Disease Associations
